Organism: Homo sapiens
Source: DSigDB
Evidence: text mining of abstracts

Genes named with it (5):
- IL6 (interleukin 6): PMID 22934600, 23454824, 23454824, 24198734, 21963823, 20667461
- BCL2 (BCL2 apoptosis regulator): PMID 23117934, 22796323, 20188716, 21947285, 23628508, 21998731
- SLC7A1 (solute carrier family 7 member 1): PMID 23126295, 21039756, 20880383, 24657748, 23976995
- CASP3 (caspase 3): PMID 21039756, 24189014, 23628508, 21268086, 21268086, 22819448
- RNASEH2A (ribonuclease H2 subunit A): PMID 20188716, 20188716, 22220584, 22220584, 20667461

Compound: phloroglucinol
